# map1lc3b

Organism: Homo sapiens
Source: Harmonizome dataset GeneRIF Biological Term Annotations
Set type: biological term
Association: gene-biological term associations from literature-supported statements describing functions of genes
Measurement: association by literature curation

microtubule-associated protein 1 light chain 3 beta. The product of this gene is a subunit of neuronal microtubule-associated MAP1A and MAP1B proteins, which are involved in microtubule assembly and important for neurogenesis. Studies on the rat homolog implicate a role for this gene in autophagy, a process that involves the bulk degradation of cytoplasmic component. [provided by RefSeq, Jul 2008] (NCBI Entrez Gene Database, 81631)

Genes (6):
MAPK15, MAP1LC3B, ATG5, ATF4, MIR204, MAP1LC3A
